non-syndromic X-linked intellectual disability 98
Danio rerio, Alliance of Genome Resources disease annotations

A non-syndromic X-linked intellectual disability characterized by delayed psychomotor development, poor speech, behavioral abnormalities, poor overall growth, dysmorphic facial features, and often early-onset seizures, with males generally more severely affected than females that has material basis in heterozygous or hemizygous mutation in NEXMIF on chromosome Xq13.3.

Identifier: DOID:0112044
Synonyms: MRX98; NEXMIF-RELATED CONDITION; XLID98; X-linked intellectual developmental disorder 98; X-LINKED INTELLECTUAL DISABILITY, CANTAGREL TYPE; X-linked mental retardation 98
Parent terms: is a non-syndromic X-linked intellectual disability; is a X-linked dominant disease
Evidence codes: IEA electronic annotation

Associated genes (2):
- nexmifa (neurite extension and migration factor a): implicated via orthology, IEA based on NEXMIF (Hsa), Nexmif (Mmu)
- nexmifb (neurite extension and migration factor b): implicated via orthology, IEA based on NEXMIF (Hsa), Nexmif (Mmu)
